# GO0051897 positive regulation of protein kinase b signaling cascade

Organism: Homo sapiens
Source: miEAA, miRWalk GO mature

microRNAs (86):
- hsa-mir-1258
- hsa-miR-16-5p
- hsa-miR-132-3p
- hsa-miR-9-5p
- hsa-miR-150-5p
- hsa-miR-145-5p
- hsa-let-7c-5p
- hsa-miR-542-5p
- hsa-miR-181a-5p
- hsa-miR-744-5p
- hsa-miR-99a-5p
- hsa-miR-7-5p
- hsa-miR-330-5p
- hsa-let-7a-5p
- hsa-miR-633
- hsa-miR-125b-5p
- hsa-miR-193b-3p
- hsa-miR-124-3p
- hsa-miR-30a-3p
- hsa-miR-222-3p
- hsa-miR-26b-5p
- hsa-miR-331-3p
- hsa-miR-148b-3p
- hsa-let-7c
- hsa-miR-181b-5p
- hsa-miR-183-5p
- hsa-miR-301b-3p
- hsa-miR-625-5p
- hsa-miR-101-3p
- hsa-miR-215-5p
- hsa-miR-21-5p
- hsa-miR-100-5p
- hsa-miR-126-3p
- hsa-let-7b-5p
- hsa-miR-335-5p
- hsa-miR-128-3p
- hsa-miR-193a-3p
- hsa-miR-324-5p
- hsa-miR-877-5p
- hsa-let-7d-5p
- hsa-miR-98-5p
- hsa-miR-192-5p
- hsa-miR-92a-3p
- hsa-miR-139-3p
- hsa-miR-1260b
- hsa-miR-26a-5p
- hsa-miR-155-5p
- hsa-miR-144-3p
- hsa-miR-130b-5p
- hsa-let-7e-5p
- hsa-miR-30c-5p
- hsa-miR-136-5p
- hsa-miR-133a-3p
- hsa-miR-30a-5p
- hsa-miR-146a-5p
- hsa-miR-615-3p
- hsa-miR-92b-3p
- hsa-miR-34a-5p
- hsa-miR-542-3p
- hsa-miR-31-5p
- hsa-miR-24-3p
- hsa-miR-96-5p
- hsa-miR-194-5p
- hsa-miR-18a-5p
- hsa-miR-615-5p
- hsa-miR-149-5p
- hsa-miR-27a-3p
- hsa-miR-17-5p
- hsa-miR-19a-3p
- hsa-miR-138-5p
- hsa-miR-20a-5p
- hsa-miR-375-3p
- hsa-miR-130b-3p
- hsa-miR-142-3p
- hsa-miR-203a-3p
- hsa-miR-210-3p
- hsa-miR-99b-5p
- hsa-miR-93-5p
- hsa-miR-133b
- hsa-miR-199b-5p
- hsa-miR-328-3p
- hsa-miR-148a-3p
- hsa-miR-204-5p
- hsa-miR-1-3p
- hsa-miR-1258
- hsa-miR-140-5p
